# SYK INHIBITOR III

Organism: Homo sapiens
Source: DGIdb

Targets (9):
- CBX1 (chromobox 1): DTC
- SRC (SRC proto-oncogene, non-receptor tyrosine kinase): inhibitor; GuideToPharmacology
- EHMT2 (euchromatic histone lysine methyltransferase 2): DTC
- SYK (spleen associated tyrosine kinase): inhibitor; GuideToPharmacology
- ATXN2 (ataxin 2): DTC
- MTOR (mechanistic target of rapamycin kinase): DTC
- RGS4 (regulator of G protein signaling 4): DTC
- VDR (vitamin D receptor): DTC
- ATAD5 (ATPase family AAA domain containing 5): DTC
